Organism: Homo sapiens
Source: miEAA, miRBase Seed family mature

microRNAs (1):
hsa-miR-4463

microRNA set: AGACUGG
